Phenotype: Leukocoria
Species: Homo sapiens
Database: Human Phenotype Ontology gene annotations
Description: An abnormal white reflection from the pupil rather than the usual black reflection.
Identifier: HP:0000555
Synonyms: Leukokoria; White pupillary reflex
Parent terms: is a Abnormal pupil morphology

Genes with this phenotype in their diseases (10):
- ARL6IP6 (ARF like GTPase 6 interacting protein 6): Cutis marmorata telangiectatica congenita (ORPHA:1556, frequent)
- FZD4 (frizzled class receptor 4): Persistent hyperplastic primary vitreous (ORPHA:91495, very frequent)
- SPOUT1 (SPOUT domain containing methyltransferase 1): neurodevelopmental disorder with poor growth, seizures, and brain abnormalities (OMIM:621154, 2/7)
- NDP (norrin cystine knot growth factor NDP): Norrie disease (OMIM:310600, 1/2); Persistent hyperplastic primary vitreous (ORPHA:91495, very frequent)
- TINF2 (TERF1 interacting nuclear factor 2): Revesz syndrome (OMIM:268130)
- ITPR1 (inositol 1,4,5-trisphosphate receptor type 1): spinocerebellar ataxia type 29 (OMIM:117360, 2/3)
- GNA11 (G protein subunit alpha 11): Cutis marmorata telangiectatica congenita (ORPHA:1556, frequent)
- LRP5 (LDL receptor related protein 5): osteoporosis-pseudoglioma syndrome (OMIM:259770, 2/4)
- ATOH7 (atonal bHLH transcription factor 7): persistent hyperplastic primary vitreous, autosomal recessive (OMIM:221900, 31/31); Persistent hyperplastic primary vitreous (ORPHA:91495, very frequent)
- RB1 (RB transcriptional corepressor 1): hereditary retinoblastoma (OMIM:180200)
